Phenotype: long spindle microtubules protruding beyond spindle pole body during meiosis I
Species: Schizosaccharomyces pombe
Database: PomBase single-locus phenotype annotations
Description: A physical cellular phenotype observed in meiosis I in which cells form meotic spindle microtubules that are longer than normal, and extend beyond the spindle pole body. The protruding spindle microtubules are surrounded by an extension of the nuclear envelope.
Identifier: FYPO:0007988
Parent terms: is a abnormal meiotic spindle

Genes whose perturbation gives this phenotype (1):
- pkl1 (kinesin-14 family minus-end directed microtubule motor Pkl1): pkl1-3xGFP (fusion_or_chimera, Not assayed or wild type, microscopy) PMID:32327557
